# intellectual developmental disorder with ocular anomalies and distinctive facial features

Organism: Homo sapiens
Source: GenCC gene-disease validity submissions

Genes (1):
- MTSS2 (MTSS I-BAR domain containing 2): moderate (autosomal dominant, Ambry Genetics); strong (autosomal dominant, Labcorp Genetics (formerly Invitae)) PMID:25558065 PMID:36067766; moderate (autosomal dominant, G2P) PMID:36067766; strong (autosomal dominant, PanelApp Australia) PMID:36067766

Identifier: MONDO:0859303
